Gene set: sequence-specific double-stranded DNA binding (GO:1990837)
Species: Drosophila melanogaster
Database: FlyEnrichr library GO Molecular Function 2018
Set type: genes annotated to a Gene Ontology molecular function

Genes (110):
Abd-B bab1 bab2 bin bs Cdc45 Cdc6 CG10147 CG10321 CG10431 CG10654 CG11695 CG11696 CG12219 CG12391 CG12942 CG14667 CG14711 CG15073 CG1647 CG17328 CG17359 CG17612 CG17803 CG17806
CG18476 CG18764 CG2202 CG2712 CG2889 CG30020 CG3032 CG30431 CG31365 CG31388 CG31441 CG4282 CG4318 CG4424 CG4707 CG4730 CG4854 CG6791 CG6813 CG7101 CG7963 CG8319 CG8388 CG9215 CHES-1-like
ct CTCF cwo D1 Dp1 dpn Dref E(spl)m3-HLH E(spl)m5-HLH E(spl)m7-HLH E(spl)m8-HLH E(spl)mbeta-HLH E(spl)mdelta-HLH E(spl)mgamma-HLH EcR Eip75B fd3F FoxK ftz-f1 Hers Hey HmgD Hr39 Hr96 hry
idc Irbp18 jumu Kdm3 kipf Mcm10 MTF-1 Nf-YA Nf-YB Nnk nonA nonA-l nub Optix Orc1 Orc2 Orc3 Orc4 Orc5 Orc6 p53 per PolA1 Pur-alpha retn
Sidpn Six4 so sqd Su(var)205 Top2 usp Xrp1 Zaf1 zld
